Organism: Drosophila melanogaster
Source: Gene Ontology annotations
Aspect: biological process
Evidence codes: IEP expression pattern; IMP mutant phenotype

Genes annotated directly (2):
- ClC-a (Chloride channel-a): involved in, IMP PMID:25228763
- Drip (drip): involved in, IEP PMID:15800049

GO term: renal water homeostasis
Renal process involved in the maintenance of an internal steady state of water in the body.
Identifier: GO:0003091
Synonyms: water homeostasis by the renal system
Parent terms: is a renal system process; is a multicellular organismal-level water homeostasis
Child terms with annotated genes: renal water transport (1)
